# Bromocriptine

Organism: Homo sapiens
Source: Enrichr library IDG Drug Targets 2022
Set type: protein targets of a drug or compound
Resource: https://drugcentral.org/

Genes (24):
HTR2A HTR2B HTR6 HTR7 DRD1 CYP3A4 HTR1A ADRA1A DRD5 ADRA2B ADRB2 ADRA1B ADRA1D HTR1B DRD2 HTR2C DRD3 AR ADRA2A ADRB1 ADRA2C SLC17A8 DRD4 HTR1D
